Gene list: peripheral nervous system diseases
Species: Homo sapiens
Database: Harmonizome dataset GAD Gene-Disease Associations
Set type: disease
Association: gene-disease associations curated from genetic association studies
Measurement: genetic association by data aggregation from genome-wide association and other genetic association studies

Genes (9):
GSTT1 CYP1A1 SCN2A MT-ND2 GSTM1 MT-ND1 GSTP1 CYP2E1 ERCC1
